# apical constriction

Organism: Gallus gallus
Source: Gene Ontology annotations
Aspect: biological process
Evidence codes: IEA electronic annotation

The actin-mediated process that results in the contraction of the apical end of a polarized columnar epithelial cell.

Genes annotated directly (1):
- LUZP1 (leucine zipper protein 1): involved in, IEA

Identifier: GO:0003383
Parent terms: is a actin-mediated cell contraction; part of epithelial cell morphogenesis
